# ectodermal dysplasia and immunodeficiency 2

Organism: Rattus norvegicus
Source: Rat Genome Database disease ontology annotations
Evidence codes: ISO sequence orthology

An ectodermal dysplasia and immunodeficiency that is characterized by variable features of ectodermal dysplasia (e.g., hypo/anhidrosis, sparse hair, tooth anomalies) and various immunologic and infectious phenotypes of differing severity and that has material basis in heterozygous mutation in the NFKBIA gene on chromosome 14q13.

Genes annotated directly (1):
- Nfkbia (NFKB inhibitor alpha): ISO from CTD; ISO from OMIM; ISO from ClinVar PMID:12167702

Identifier: DOID:0081079
Synonyms: anhidrotic ectodermal dysplasia with immunodeficiency 2; anhidrotic ectodermal dysplasia with T-cell immunodeficiency, autosomal dominant; EDAID2; hypohidrotic ectodermal dysplasia with immunodeficiency 2; NFKBIA-RELATED DISORDER
Parent terms: is a autosomal dominant disease; is a ectodermal dysplasia and immune deficiency
